# maternal process involved in female pregnancy (GO:0060135)

Organism: Rattus norvegicus
Source: miEAA, GO Annotations indirect mature

microRNAs (6):
rno-miR-206-3p, rno-miR-27b-3p, rno-miR-29b-3p, rno-miR-190a-5p, rno-miR-124-3p, rno-miR-433-3p
